Organism: Candidozyma auris
Source: Gene Ontology annotations
Aspect: molecular function
Evidence codes: IEA electronic annotation

Genes annotated directly (3):
- B9J08_002464: enables, IEA
- B9J08_000170: enables, IEA
- B9J08_003002: enables, IEA

Further genes annotated to more specific terms (1):
B9J08_002108

GO term: iron ion transmembrane transporter activity
Enables the transfer of iron (Fe) ions from one side of a membrane to the other.
Identifier: GO:0005381
Synonyms: iron cation channel activity; iron channel activity; iron transporter activity; transmembrane iron ion permease activity; transmembrane iron permease activity
Parent terms: is a transition metal ion transmembrane transporter activity
Child terms with annotated genes: ferrous iron transmembrane transporter activity (1)
